Organism: Homo sapiens
Source: Gene Ontology annotations
Aspect: biological process
Evidence codes: IBA biological aspect of ancestor; IDA direct assay; IEA electronic annotation; IMP mutant phenotype; ISS sequence or structural similarity

Genes annotated directly (13):
- ELOVL1 (ELOVL fatty acid elongase 1): involved in, IDA PMID:20166112; IDA PMID:20937905; IEA; IBA
- ELOVL2 (ELOVL fatty acid elongase 2): involved in, IDA PMID:12371743; IDA PMID:20937905; IEA; IBA
- ELOVL6 (ELOVL fatty acid elongase 6): involved in, IEA; IBA
- ELOVL3 (ELOVL fatty acid elongase 3): involved in, IDA PMID:20937905; IEA; IBA
- ELOVL4 (ELOVL fatty acid elongase 4): involved in, IDA PMID:20937905; IEA; ISS; IBA
- TECR (trans-2,3-enoyl-CoA reductase): involved in, IDA PMID:12482854; IMP PMID:24220030; IBA
- ELOVL7 (ELOVL fatty acid elongase 7): involved in, IDA PMID:19826053; IDA PMID:20937905; IEA; IBA
- HACD4 (3-hydroxyacyl-CoA dehydratase 4): involved in, IDA PMID:18554506; IBA
- HACD3 (3-hydroxyacyl-CoA dehydratase 3): involved in, IDA PMID:18554506; IBA
- HACD1 (3-hydroxyacyl-CoA dehydratase 1): involved in, IDA PMID:18554506; IBA
- HACD2 (3-hydroxyacyl-CoA dehydratase 2): involved in, IDA PMID:18554506; IBA
- TECRL (trans-2,3-enoyl-CoA reductase like): involved in, IBA
- ELOVL5 (ELOVL fatty acid elongase 5): involved in, IDA PMID:20427700; IDA PMID:20937905; IEA; IBA

GO term: very long-chain fatty acid biosynthetic process
The chemical reactions and pathways resulting in the formation of a very long-chain fatty acid. A very long-chain fatty acid has an aliphatic tail containing more than 22 carbons.
Identifier: GO:0042761
Synonyms: very-long-chain fatty acid anabolism; very-long-chain fatty acid biosynthesis; very-long-chain fatty acid biosynthetic process; very-long-chain fatty acid formation; very-long-chain fatty acid synthesis
Parent terms: is a very long-chain fatty acid metabolic process; is a fatty acid biosynthetic process
